# MEK INHIBITOR RO4987655

Organism: Homo sapiens
Source: DGIdb

Targets (5):
- FGFR2 (fibroblast growth factor receptor 2): JAX-CKB
- FGFR1 (fibroblast growth factor receptor 1): JAX-CKB
- MAP2K1 (mitogen-activated protein kinase kinase 1): inhibitor; CancerCommons
- FGFR3 (fibroblast growth factor receptor 3): JAX-CKB
- BRAF (B-Raf proto-oncogene, serine/threonine kinase): JAX-CKB
